Xbp1 (X-box binding protein 1)
Mus musculus, ChIP-Atlas target genes

Method: ChIP-seq peaks within 1 kb of the transcription start site, averaged over public experiments; at most 1,000 genes are listed

Genes ranked by mean peak score (1000):
Snd1, Ttc41, Hsp90b1, Hspa5, Slc33a1, Sec24c, Canx, Hnrnpa3, Xbp1, Pan2, Asmt, Eif3a, LOC114841036, Fkbp2, Ufl1, Xrra1, Spcs2, Pdia6, Tmem39a, Manf, Osbp, Cog3, Rpn2, Mroh8, Ssr3,
Mydgf, Txndc11, Serp1, Eif2a, Hyou1, Lman2, Creld2, Alg12, Pdia3, Catsper2, Ppib, Mia3, Calr, Scfd1, Tmed9, Dnajb9, Rpl36al, Mgat2, Ostc, Uggt1, Usp48, Vps37c, Ube2g2, H2-DMa, Brd2,
Pex11g, Sec61b, Alg2, Rpl10, Creb3l2, Sil1, Selenos, Mettl1, Eef1akmt3, Nktr, Slc30a5, Harbi1, Atg13, Arf1, Ufc1, P4hb, Tmed10, Hdlbp, Chid1, Cdk2ap2, Trim46, Krtcap2, Srp72, Tmed2, Dpagt1,
Ticam1, Syvn1, Foxk1, Nans, Dnajc3, Sec31a, Tbccd1, Dnajb11, Tmed3, Slc35b1, Stx5a, Tex54, Eif2ak3, Stt3a, Ascc3, Tmed7, Eif1a, Ganab, Herpud1, Tmem248, Srpra, Foxred1, Sec61g, Dnajc10, Srsf2,
Mfsd11, Cdk5rap3, Ddost, Pdia4, Mrps28, Yif1b, Copg1, Fmc1, Preb, Edem2, Uso1, G3bp2, Dcps, Arf4, Dad1, Abhd4, Them7, Ddx49, Cope, Tm9sf1, Dnpep, Sec24d, Sec11c, Gmppa, Atf4,
Sdf2l1, Srp19, Eef1g, Os9, Cuta, Dusp23, Ficd, Ufm1, Ilf3, Spcs3, Atf6, Dhx40, Cflar, Mapre1, Tmem258, Fen1, Edem1, Golga1, Lrrc59, Scamp3, Itfg2, Cnpy3, Zbtb40, Tmem214, Sar1a,
Ero1b, Mettl9, Derl1, Sel1l, Pdia5, Arfgap3, Rpn1, Slc39a7, Rxrb, Derl3, Sec63, Gm12500, Ampd2, Pold2, Stt3b, Kdm6a, Usp36, Wdr25, Wars1, Tomt, Lamtor1, Serf2, Prrc1, Trim39, Oasl1,
Nudcd1, Eny2, Pip4p1, Mcfd2, Zc3h7a, Rab1a, Vcp, Nrdc, Armc9, Ssr2, Mlec, Yipf5, Tceal8, Zfand6, Tln1, Creb3, C1qtnf1, Yrdc, 1110065P20Rik, Tdg, H13, Mis12, Derl2, Srp9, Ptma,
Sec61a1, Invs, Erp44, Tasp1, Stx18, Pex2, Ssr1, Ncstn, Copa, Ubxn4, Ndel1, Rab5a, Ubfd1, Ears2, Brpf1, Sgo1, Lrif1, Hook1, Washc2, Hcfc2, Pla2g6, Slc38a10, Rmc1, Tpp2, Srp54c,
Srp54b, Mthfr, Clcn6, Ap2m1, C87436, Sub1, Smim14, Ccdc134, Lysmd3, Nelfa, Ehd1, Zscan22, Arcn1, Bet1, Sec14l2, Ctsd, Kdm4c, Gtf2f1, Sec23b, Ppp1r10, Mrps18b, Nbr1, Brca1, Ubxn1, Zmym6,
Atf6b, Skic2, Nelfe, Noazfp, Magt1, Lztfl1, Septin2, Fkbp11, H2ax, Sec16a, Zfp367, Herpud2, Pja2, Ssr4, Idh3g, Arhgap12, Calu, Dele1, Nucb2, Spty2d1, Sae1, Rab8b, Bag3, Esyt2, Ccdc167,
Tmem126b, Srp54a, Usp33, Ube2b, Ythdf1, Cyb561, Txlna, Lman1, Aldh3a2, Slc35b4, Srm, Dhdds, Spindoc, Tvp23b, Mien1, Tfg, Atp6v0b, Trmt6, Mcm8, Ddit3, Srp68, Nbas, Neurl2, Ctsa, Gmppb,
Slc20a1, Paip2b, Treh, Crebrf, Osgep, Apex1, Uap1, Gpr19, Hjurp, A730008H23Rik, Camk2d, Snrpa, BC024978, Zfp9, Ggcx, Mtdh, Sec24a, Gosr2, Pfkfb2, Gabarap, P3h1, AU022252, Swsap1, Eftud2, Dnaaf19,
Psen2, Cdk4, Morc2a, Nagpa, Fndc3b, Gale, Zcchc7, Camkk2, Adissp, Zfp687, Nme2, Tlcd4, Trappc8, Syne4, Hnrnpdl, Enoph1, Surf4, Stkld1, Carhsp1, Mbnl2, Slc17a9, Tmed5, Ccdc18, Gid4, Tm9sf4,
Unc13b, Rabgef1, Rack1, Glce, Prkcsh, Odad3, Dyrk1a, Napa, Wdr19, Vps33a, Gcat, Spring1, Rnft2, C2cd5, Cetn3, Neu1, Thrap3, Fbxo33, Pycr2, Atg5, Kat8, Tex2, Txndc5, Zfp719, Ubn1,
Glyr1, Dhx35, 6430548M08Rik, Ptbp1, Vps50, Ero1a, Stmn1, Tbc1d15, Selenok, Ptov1, Gm10509, Itm2c, Eif4g1, Nr1d2, Slc35a5, Atg3, Snx8, Gigyf2, Amdhd2, Gba1, Trmo, Tm9sf3, Use1, Saysd1, Khsrp,
Arfgap2, Tom1l2, Guk1, Drc3, Uba5, Acad11, Immt, Fbh1, Ankrd16, Eif4e, Gtf2a1, Entpd7, Txndc9, Eif5b, Phc2, Focad, Gorasp2, Tmem205, Ccdc159, Srprb, Tmem169, Pecr, Morf4l2, Ip6k1, Leng8,
Papss1, Ap5z1, Mlh1, Epm2aip1, Cbs, Rcbtb1, Piga, Tef, Nme6, Wdr89, Trappc6a, Bloc1s3, Gatad2a, Pcx, Dnajc8, Atp5if1, Rwdd2a, Pgm3, Clptm1l, Ccnyl1, Lcn2, Cltc, Mast2, Stub1, Ap1g1,
Ddx50, Dyrk1b, Atp6v1h, Rragc, Naglu, Akap11, Alkbh7, Eaf2, Nme1, Zfp869, Anxa6, Mfsd1, Tbc1d20, Ptp4a1, Prpf3, Pelo, Arfip1, Siral2, Laptm4a, Bcas2, Mief2, Togaram1, Klhl28, Uvrag, Copb2,
Saraf, Slc38a7, Slc36a1, Nars1, Pias4, Washc5, Nsmce2, Dlc1, Vps8, Ogfod2, Atxn3, Gabpb2, Flii, Hbs1l, Bfar, Cfdp1, Nr0b2, Nsd3, Slc37a4, Megf9, Pik3ca, Morf4l1, Ltn1, Isg20, Kctd12,
Rab3gap2, Rad50, Tnfaip1, Ift20, BC049762, Yap1, Eef2, Ccdc61, Oser1, Dpp3, Sppl2a, Gnpda1, Dvl2, Sspn, Nudt9, Stx6, Copb1, Timm21, Ivns1abp, Tmem222, Wdr62, Atp6v0d1, Med13, Pepd, Adam10,
Wee1, Gfpt1, Ubap2l, Nfxl1, Ltap1, Ranbp2, Trpm7, Tmem167b, Epb41, Zbtb7b, Birc2, Wbp2, Ints6, Nufip2, Sec23ip, Albfm1, Nucb1, Vps4b, Mia2, Espl1, Rnf44, Rnf185, Nolc1, Ddx52, Edem3,
Cdk20, Dctn4, A430005L14Rik, Lsm4, Gsta2, Wdr81, Fbxo7, Sec11a, Hbp1, Fam227b, Dtwd1, Srebf1, Osbpl8, Usp32, Midn, Mphosph6, Zfp33b, Rab33b, Med28, Oaf, Tab1, Ikbip, Apaf1, Zfp119a, Isoc2b,
Rusc1, Kat6b, Cwc25, Dap, Bax, Kmt2e, Polr3d, Zfp207, Srrm2, Ankhd1, Usp2, Rab3il1, Mfsd2a, Cyth3, Ciart, Hnrnph2, Gla, Dus3l, Marcks, Arhgap11a, Bet1l, Crkl, Rad9a, Mapk8ip3, Pycr3,
Fam174c, Tmem97, Nup188, Dolk, Rpp38, Hexa, Ddx11, Dapk3, Cdc45, Tars1, Ddb1, Tpp1, Usp28, Atp5mc1, Ric8a, Wdfy2, Atp9a, Fam107b, Zfp119b, Plcxd2, Tbc1d13, Ccdc9, Asph, Scyl1, Tom1,
H2-Q9, H2-Q7, Slc61a1, Eprs1, Copz1, Spryd4, Mon2, Vapa, Cited2, Cipc, Clcn7, Cstf3, Zfp983, Zfp959, Eif1, Slc39a13, Sde2, Myl12a, Repin1, Coa7, Cd164, Dusp3, Zfp507, Psmb3, Tmem230,
Hnrnpm, Kdelr1, Bloc1s1, Zfp963, Mrpl2, Klc4, Aldh9a1, Rmnd1, Dcph1, Dusp7, Slc39a11, Efr3b, Nmnat3, Msantd4, Pnpla7, Mrpl41, Aars1, Rps5, Get4, Bhlha15, Insig1, Brat1, Socs2, Ttc21a, Gorasp1,
Ubap2, Pcmt1, Gadd45g, Aatf, Top3a, Smcr8, Apoc2, Cacul1, Cyp51, Pnpo, Dohh, Tnrc6c, Cul5, Dusp11, Lactb2, Emsy, Alkbh6, Prpf4b, Cacfd1, Ralb, Mccc2, Ap5s1, Srek1, Abhd17b, 1110059E24Rik,
Psma3, Atosa, Dym, BC029722, Egr2, Ddrgk1, Capn10, Esco1, BC031181, Rcl1, Caap1, Zswim4, Riok2, Slf2, Mdc1, Lmbrd1, Cad, Stag1, Commd9, Lcorl, Ibtk, Abcf1, Mxd1, Rpl38, Nup50,
Rnf113a2, Creld1, Bnip3l, Ttc7b, Ppan, Mcm7, Ap4m1, Rabl6, Tram1, 1810055G02Rik, Creb3l3, Cdk7, Clcn4, Nck1, Rbl1, Ahcyl2, Parp2, Srsf5, Slc26a2, Prpf39, Zfp790, Btf3l4, Zc3h4, Ric1, Ets2,
Tnrc6b, Nfil3, Lonp1, Catsperd, Rida, Pop1, Supv3l1, Wars2, Mtmr4, Prrc2c, Rtraf, St7, Gdpgp1, Cib1, H2ac21, Rps28, Ndufa7, Hmgn2, Xpnpep1, Trmt10a, Mttp, Zfp143, Prcc, Lats1, Gtf2b,
Rbbp6, Rab11fip1, Adh1, Cyp4v3, Ankrd12, Smarcad1, Atosb, Isoc2a, Marchf8, Qtgal, Ube2q1, Pip4k2c, Shc1, Homer1, S100a10, Ercc6l2, Scaf1, Ypel5, Coq10b, Chchd3, Rrbp1, Tesk2, Utp18, Mbtd1, Pink1,
Kdelr2, Mcoln1, Morn2, Dhx57, Depdc1b, Rps29, Fer, Larp1b, Stat3, Ccdc117, Slc31a2, Dnajc25, Ptges3, Pin1, Cep162, Zc3h11a, Zbed6, Siah2, Fadd, Hps3, Mapkapk5, Xrcc4, Tmem167, Tnfaip3, Mapre2,
Stx12, Lnpk, Cycs, Mesd, Txndc12, Prkce, Rps7, Numbl, Fdxacb1, Cfap68, Cep120, Usp16, Retreg2, Cnppd1, Trip6, Usp5, Pmf1, Cdca3, Cluh, Serping1, Camta1, Pnn, Tmem41b, Cks1b, Mrpl54,
Osbpl1a, Hps5, Gtf2h1, Ddx17, Tiprl, Fdps, Ccdc22, Tcerg1, Gmds, Xpot, Gsta1, Golga4, Gns, Slc12a7, Setd5, Rpl21, Cc2d1b, Zfp317, Txnl1, Akap10, Naa38, Cyb5d1, Zfpl1, Cdca5, Ttk,
Smndc1, Foxred2, Tbc1d23, Tsga10, Phc3, Cacybp, Tmed4, Large1, Vmp1, Ptrh2, Ptpdc1, Dpp7, Rplp0, Smc3, Ccar1, Sec62, Fastk, Fbxo42, Mrpl23, Rsph3a, Cops7a, Napepld, Hnrnpul1, Slain2, Rab2a,
Vps37b, Ubqln4, Lamtor2, Cep41, Cand1, Gaa, Tmem19, Pdk2, Bcl7b, Parp1, Recql, Golt1b, Comtd1, Hsd17b7, Laptm4b, Uqcrq, AW549877, Nsun6, Arl5b, Hint3, Abhd11, Tex10, Pnrc1, Klf10, Calm3,
Nuak2, Impact, Ddx6, Tmt1a, Dcaf10, Aox1, Cxcl12, Coq7, Intu, Tubb5, Zfyve26, Rad51b, Supt16, Mmachc, Ccdc163, Akr1a1, Yme1l1, Mastl, Eif4a1, Slc35a3, Zfp623, Fkbp5, Ccne1, Atp6v0e, Senp5,
Polr3b, Tsen2, Ptdss1, Mterf3, Nucleolin, Abca8b, Slc49a4, Rps16, Mrm1, Pgcka1, Utp20, Rora, Sh3d19, Tbrg1, Usp38, Alg6, Kdm4b, Swi5, Golga2, Nphp3, Zcwpw1, Mepce, Ddx39a, Tomm40, Srsf3,
Rbm19, Otud1, Ipo7, Depdc1a, Isca1, Gga2, Tesk1, Heca, Gsta13, Vps26c, Pdcd6ip, Tfb1m, Sdf4, B3galt6, Anks3, Dnaaf8, Faf1, Rps11, Rnf26, Hmgb1, Tmem125, Slc10a2, Anapc5, Hinfp, Urgcp
